spinal cord association neuron differentiation
Homo sapiens, Gene Ontology annotations

The process in which neuroepithelial cells in the neural tube acquire specialized structural and/or functional features of association neurons. Association neurons are cells located in the dorsal portion of the spinal cord that integrate sensory input. Differentiation includes the processes involved in commitment of a cell to a specific fate.

Identifier: GO:0021527
Synonyms: spinal cord dorsal interneuron differentiation
Parent terms: is a cell differentiation in spinal cord; is a central nervous system neuron differentiation; part of dorsal spinal cord development
Aspect: biological process
Evidence codes: IEA electronic annotation; ISS sequence or structural similarity

Genes annotated directly (3):
- MDGA1 (MAM domain containing glycosylphosphatidylinositol anchor 1): involved in, ISS PMID:15019943
- LHX1 (LIM homeobox 1): involved in, ISS; IEA
- LHX5 (LIM homeobox 5): involved in, IEA
